# integrin biosynthetic process

Organism: Homo sapiens
Source: Gene Ontology annotations
Aspect: biological process
Evidence codes: IMP mutant phenotype

The chemical reactions and pathways resulting in the formation of integrins, a large family of transmembrane proteins that act as receptors for cell-adhesion molecules.

Genes annotated directly (1):
- COL5A1 (collagen type V alpha 1 chain): involved in, IMP PMID:18305566

Identifier: GO:0045112
Synonyms: integrin anabolism; integrin biosynthesis; integrin formation; integrin synthesis
Parent terms: is a macromolecule biosynthetic process; part of plasma membrane organization
